Organism: Mus musculus
Source: Alliance of Genome Resources disease annotations
Evidence codes: IEA electronic annotation

Associated genes (1):
- Cd27 (CD27 antigen): implicated via orthology, IEA based on CD27 (Hsa)

Disease: lymphoproliferative syndrome 2
A lymphoproliferative syndrome characterized by autosomal recessive inheritance, persistent symptomatic Epstein-Barr virus-associated viremia, hypogammaglobulinemia, and impairment in specific antibody function and that has material basis in homozygous mutation in the CD27 gene on chromosome 12p13.
Identifier: DOID:0060708
Synonyms: CD27 deficiency; LPFS2
Parent terms: is a autosomal recessive disease; is a lymphoproliferative syndrome
